Organism: Homo sapiens
Source: Probes & Drugs

Targets (8):
- MAPT (microtubule associated protein tau): biochemical pActivity 4.7
- HPGD (15-hydroxyprostaglandin dehydrogenase): biochemical pActivity 4.55
- LMNA (lamin A/C): biochemical pActivity 4.6
- RAB9A (RAB9A, member RAS oncogene family): biochemical pActivity 5.25
- SMN1 (survival of motor neuron 1, telomeric): biochemical pActivity 4.75
- RORC (RAR related orphan receptor C): biochemical pActivity 4.7
- NPC1 (NPC intracellular cholesterol transporter 1): biochemical pActivity 5.45
- TIMM10 (translocase of inner mitochondrial membrane 10): biochemical pActivity 4.16

Compound: WAY-626478
